# miRNA processing (GO:0035196)

Organism: Mus musculus
Source: miEAA, GO Annotations indirect mature

microRNAs (60):
- mmu-miR-128-3p
- mmu-miR-181a-5p
- mmu-let-7b-5p
- mmu-miR-30e-5p
- mmu-miR-106a-5p
- mmu-miR-297a-5p
- mmu-miR-696
- mmu-miR-362-3p
- mmu-miR-93-5p
- mmu-miR-34b-5p
- mmu-miR-125a-5p
- mmu-miR-125b-5p
- mmu-miR-802-5p
- mmu-miR-466j
- mmu-miR-3085-3p
- mmu-miR-669b-5p
- mmu-miR-1197-3p
- mmu-miR-129-5p
- mmu-miR-672-5p
- mmu-miR-362-5p
- mmu-miR-106b-5p
- mmu-miR-149-5p
- mmu-let-7e-5p
- mmu-miR-3095-3p
- mmu-miR-329-3p
- mmu-miR-1264-3p
- mmu-miR-124-5p
- mmu-miR-134-5p
- mmu-miR-19b-3p
- mmu-miR-206-3p
- mmu-miR-136-5p
- mmu-miR-5101
- mmu-miR-541-5p
- mmu-miR-3473b
- mmu-miR-188-3p
- mmu-miR-301b-3p
- mmu-miR-17-5p
- mmu-miR-546
- mmu-miR-670-5p
- mmu-miR-15a-5p
- mmu-miR-1938
- mmu-miR-466q
- mmu-miR-3064-5p
- mmu-miR-223-3p
- mmu-miR-542-3p
- mmu-miR-1955-3p
- mmu-miR-20a-5p
- mmu-miR-544-5p
- mmu-miR-677-5p
- mmu-miR-3083-5p
- mmu-miR-466m-5p
- mmu-miR-5126
- mmu-miR-20b-5p
- mmu-miR-669m-5p
- mmu-miR-466h-5p
- mmu-miR-351-5p
- mmu-miR-3057-3p
- mmu-let-7a-5p
- mmu-miR-340-5p
- mmu-miR-1a-3p
